ribonuclease mrp complex
Homo sapiens, Harmonizome dataset GO Cellular Component Annotations 2015

A ribonucleoprotein complex that contains an RNA molecule of the snoRNA family, and cleaves the rRNA precursor as part of rRNA transcript processing. It also has other roles: In S. cerevisiae it is involved in cell cycle-regulated degradation of daughter cell-specific mRNAs, while in mammalian cells it also enters the mitochondria and processes RNAs to create RNA primers for DNA replication. (Gene Ontology, GO_0000172)

Link: http://amigo.geneontology.org/amigo/term/GO:0000172
Set type: cellular component

Genes (2):
- POP4 (POP4 ribonuclease P/MRP subunit)
- POP1 (POP1 ribonuclease P/MRP subunit)
